Organism: Rattus norvegicus
Source: Gene Ontology annotations
Aspect: biological process
Evidence codes: IBA biological aspect of ancestor; IDA direct assay; IEA electronic annotation; IEP expression pattern; IMP mutant phenotype; ISO sequence orthology; ISS sequence or structural similarity; NAS non-traceable author statement; TAS traceable author statement

Genes annotated directly (28):
- Alox12: involved in, IDA PMID:23382512; IBA; IEA; ISO
- Alox12b: involved in, IDA PMID:23382512; IBA; IEA; ISO
- Alox12e: involved in, IDA PMID:23382512; IBA; IEA
- Alox15: involved in, NAS PMID:15123652; IDA PMID:23382512; IDA PMID:8117750; IBA; 2 more
- Alox15b: involved in, IDA PMID:23382512; IBA; ISO
- Aloxe3: involved in, IDA PMID:23382512; IBA; IEA; ISO
- Cyp1a2 (cytochrome P450, family 1, subfamily a, polypeptide 2): involved in, IEA
- Cyp1b1 (cytochrome P450, family 1, subfamily b, polypeptide 1): involved in, ISS; IEA; ISO
- Cyp2c11 (cytochrome P450, subfamily 2, polypeptide 11): involved in, IEA
- Cyp2c23 (cytochrome P450, family 2, subfamily c, polypeptide 23): involved in, NAS PMID:8514789; IEA
- Cyp2d4 (cytochrome P450, family 2, subfamily d, polypeptide 4): involved in, IDA PMID:10945868; IBA
- Cyp2j4 (cytochrome P450, family 2, subfamily j, polypeptide 4): involved in, IDA PMID:9143331; IEA
- Cyp4a1 (cytochrome P450, family 4, subfamily a, polypeptide 1): involved in, IMP PMID:12857783; IBA
- Cyp4a2 (cytochrome P450, family 4, subfamily a, polypeptide 2): involved in, TAS PMID:12060587; IMP PMID:12857783; IBA
- Cyp4a2l1 (cytochrome P450, family 4, subfamily a, polypeptide 2 like 1): involved in, TAS PMID:12060587; IMP PMID:12857783; IBA
- Cyp4a3 (cytochrome P450, family 4, subfamily a, polypeptide 3): involved in, IMP PMID:12857783; IBA
- Cyp4a8 (cytochrome P450, family 4, subfamily a, polypeptide 8): involved in, IDA PMID:15618658; IBA
- Cyp4f1 (cytochrome P450, family 4, subfamily f, polypeptide 1): involved in, IDA PMID:16415532; IBA
- Dagla (diacylglycerol lipase, alpha): acts upstream of or within, ISS | involved in, ISS; IBA; IEA; ISO
- Daglb (diacylglycerol lipase, beta): involved in, IBA; ISO; ISS PMID:23103940
- Ephx1 (epoxide hydrolase 1): involved in, ISS; IBA; ISO
- Fads1 (fatty acid desaturase 1): involved in, IMP PMID:11414679
- Gpx1 (glutathione peroxidase 1): involved in, ISS; IEA; ISO
- Gpx4 (glutathione peroxidase 4): involved in, ISS; IEA; ISO
- Mapk3 (mitogen activated protein kinase 3): involved in, IEP PMID:15027896
- Mgll (monoglyceride lipase): involved in, ISS; ISO
- Pla2g4a (phospholipase A2 group 4A): involved in, IMP PMID:16603549; ISS; IEA; ISO
- Pnpla8 (patatin like domain 8, phospholipase A2): involved in, ISS; IBA; ISO

Genes annotated directly: involved in, IBA (8):
- Alox5
- Cyp2d2 (cytochrome P450, family 2, subfamily d, polypeptide 2)
- Cyp4f18 (cytochrome P450, family 4, subfamily f, polypeptide 18)
- Cyp2d3 (cytochrome P450, family 2, subfamily d, polypeptide 3)
- Cyp4f4 (cytochrome P450, family 4, subfamily f, polypeptide 4)
- Cyp2d5 (cytochrome P450, family 2, subfamily d, polypeptide 5)
- Cyp2d1 (cytochrome P450, family 2, subfamily d, polypeptide 1)
- Cyp4f40 (cytochrome P450, family 4, subfamily f, polypeptide 40)

Genes annotated directly: acts upstream of or within, ISO (4):
Fabp1, Cyp2c55, Cyp2c24, Scp2

Genes annotated directly: involved in, ISO (4):
- Cyp2c6v1l1 (cytochrome P450, family 2, subfamily C, polypeptide 6, variant 1 like 1)
- Pla2g2f (phospholipase A2, group IIF)
- LOC134485234 (cytochrome P450 2C6-like)
- Cyp2c6 (cytochrome P450, family 2, subfamily C, polypeptide 6)

Further genes annotated to more specific terms (40):
- AABR07054614.1
- Ahr (aryl hydrocarbon receptor)
- Bdkrb1 (bradykinin receptor B1)
- Cthrc1 (collagen triple helix repeat containing 1)
- Cyp2a1 (cytochrome P450, family 2, subfamily a, polypeptide 1)
- Cyp2a2 (cytochrome P450, family 2, subfamily a, polypeptide 2)
- Cyp2a3 (cytochrome P450, family 2, subfamily a, polypeptide 3)
- Cyp2b1 (cytochrome P450, family 2, subfamily b, polypeptide 1)
- Cyp2b12 (cytochrome P450, family 2, subfamily b, polypeptide 12)
- Cyp2b14 (cytochrome P450, family 2, subfamily b, polypeptide 14)
- Cyp2b15 (cytochrome P450, family 2, subfamily b, polypeptide 15)
- Cyp2b2 (cytochrome P450, family 2, subfamily b, polypeptide 2)
- Cyp2b21 (cytochrome P450, family 2, subfamily b, polypeptide 21)
- Cyp2b3 (cytochrome P450, family 2, subfamily b, polypeptide 3)
- Cyp2c12 (cytochrome P450, family 2, subfamily c, polypeptide 12)
- Cyp2c13 (cytochrome P450, family 2, subfamily c, polypeptide 13)
- Cyp2c22 (cytochrome P450, family 2, subfamily c, polypeptide 22)
- Cyp2c7 (cytochrome P450, family 2, subfamily c, polypeptide 7)
- Cyp2c7l1 (cytochrome P450, family 2, subfamily c, polypeptide 7 like 1)
- Cyp2e1 (cytochrome P450, family 2, subfamily e, polypeptide 1)
- Cyp2f4 (cytochrome P450, family 2, subfamily f, polypeptide 4)
- Cyp2g1 (cytochrome P450, family 2, subfamily g, polypeptide 1)
- Cyp2j3 (cytochrome P450, family 2, subfamily j, polypeptide 3)
- Cyp2s1 (cytochrome P450, family 2, subfamily s, polypeptide 1)
- Cyp2t1 (cytochrome P450, family 2, subfamily t, polypeptide 1)
- Cyp2u1 (cytochrome P450, family 2, subfamily u, polypeptide 1)
- Hpgds (hematopoietic prostaglandin D synthase)
- LOC103691092 (cytochrome P450 2B9-like)
- LOC120098584 (cytochrome P450 2C7-like)
- Prxl2b (peroxiredoxin like 2B)
- Ptgds (prostaglandin D2 synthase)
- Ptges (prostaglandin E synthase)
- Ptges2 (prostaglandin E synthase 2)
- Ptges3 (prostaglandin E synthase 3)
- Ptgis (prostaglandin I2 synthase)
- Ptgs1 (prostaglandin-endoperoxide synthase 1)
- Ptgs2 (prostaglandin-endoperoxide synthase 2)
- Sco1 (synthesis of cytochrome C oxidase 1)
- Sigmar1 (sigma non-opioid intracellular receptor 1)
- Sphk1 (sphingosine kinase 1)

GO term: arachidonate metabolic process
The chemical reactions and pathways involving arachidonic acid, a straight chain fatty acid with 20 carbon atoms and four double bonds per molecule. Arachidonic acid is the all-Z-(5,8,11,14)-isomer.
Identifier: GO:0019369
Synonyms: arachidonic acid metabolic process; arachidonic acid metabolism
Parent terms: is a long-chain fatty acid metabolic process; is a icosanoid metabolic process; is a unsaturated fatty acid metabolic process; is a olefinic compound metabolic process
Child terms with annotated genes: cyclooxygenase pathway (15); epoxygenase P450 pathway (30); omega-hydroxylase P450 pathway (6)
